Organism: Homo sapiens
Source: miEAA, miRPathDB GO Molecular function mature

microRNAs (20):
- hsa-miR-106b-5p
- hsa-miR-17-5p
- hsa-miR-182-5p
- hsa-miR-19a-3p
- hsa-miR-200b-3p
- hsa-miR-200c-3p
- hsa-miR-203a-3p
- hsa-miR-20a-5p
- hsa-miR-21-5p
- hsa-miR-215-5p
- hsa-miR-27a-3p
- hsa-miR-29a-3p
- hsa-miR-29b-3p
- hsa-miR-29c-3p
- hsa-miR-30c-5p
- hsa-miR-34a-5p
- hsa-miR-376c-3p
- hsa-miR-493-3p
- hsa-miR-5692a
- hsa-miR-93-5p

microRNA set: ubiquitin-protein transferase activity
